# Ahr

Organism: Mus musculus
Source: miEAA, TransmiR Transcription factors precursor

microRNAs (14):
mmu-mir-101c, mmu-mir-132, mmu-mir-212, mmu-mir-28a, mmu-mir-302a, mmu-mir-302b, mmu-mir-302c, mmu-mir-302d, mmu-mir-367, mmu-mir-6236, mmu-mir-6947, mmu-mir-6972, mmu-mir-7212, mmu-mir-8120
